Set: Insulin Resistance in Hepatocytes
Species: Homo sapiens
Database: Enrichr library Elsevier Pathway Collection
Set type: genes taking part in a curated pathway
Resource: http://www.transgene.ru/disease-pathways/

Genes (49):
PPARA, FABP1, G6PC1, IL6R, APOB, SLC27A1, SOS1, AKT1, CD36, ACACB, STK11, VAV1, SLC2A1, IRS2, MAPK8, PRKCD, JAK2, RAC1, IL6, STAT3, MTOR, TNF, GRB2, SREBF1, MAPK14,
IRS1, ACLY, ADIPOQ, PTPN11, GAB1, SOCS3, MAP3K1, IL6ST, APPL1, PCK1, UCP2, INSR, ADIPOR2, CPT2, ACOX1, PCK2, MAP2K4, PRKCE, PRKCQ, CPT1B, INS, PTPN1, ACSL1, JAK1
